Organism: Homo sapiens
Source: DSigDB
Evidence: PubChem bioassay activity

Targets (18):
- AR (androgen receptor): AR Potency (uM) 29.8493 uM; AR Potency (uM) 40.8562 uM; Potency 61.1306 uM
- CHRM4 (cholinergic receptor muscarinic 4)
- CYP2D6 (cytochrome P450 family 2 subfamily D member 6 (gene/pseudogene)): Potency 5.0119 uM; Potency 6.3096 uM; Potency 15.8489 uM
- CYP3A4 (cytochrome P450 family 3 subfamily A member 4): Potency 3.1623 uM
- DRD1 (dopamine receptor D1): Potency 0.4467 uM; Potency 22.3872 uM
- DRD2 (dopamine receptor D2)
- DRD3 (dopamine receptor D3)
- GMNN (geminin DNA replication inhibitor): Potency 20.5962 uM
- HTR1A (5-hydroxytryptamine receptor 1A)
- HTR1D (5-hydroxytryptamine receptor 1D)
- HTR2A (5-hydroxytryptamine receptor 2A)
- HTR2B (5-hydroxytryptamine receptor 2B)
- HTR7 (5-hydroxytryptamine receptor 7)
- IL1B (interleukin 1 beta)
- KCNH2 (potassium voltage-gated channel subfamily H member 2): Potency 0.2512 uM
- MTOR (mechanistic target of rapamycin kinase): Potency 23.2809 uM
- NR1I2 (nuclear receptor subfamily 1 group I member 2): Potency 7.9433 uM
- TDP1 (tyrosyl-DNA phosphodiesterase 1): Potency 16.3601 uM; Potency 26.6086 uM; Potency 29.8554 uM

Compound: haloperidol
